Kinase: BUB1B (BUB1 mitotic checkpoint serine/threonine kinase B)
Species: Homo sapiens
Database: KEA3, Cheng.PPI library
Content: binding partners compiled by Cheng and colleagues

Interacting proteins (39):
ANAPC2 ANAPC4 ANAPC7 AP1B1 AP2B1 AP3B1 AP4B1 APC BRCA2 BUB1 BUB3 CDC16 CDC20 CDC27 CENPE COMMD4 DNMBP FTL HDAC1 HDAC2 HDAC3 HDAC4 HDAC5 KAT2B KNL1
MAD2L1 MAD2L1BP MAP3K4 MDM2 MIS12 NSL1 PARP1 PLK1 SNCG SUMO1 TUBB UBE2C ZW10 ZWINT
